Organism: Homo sapiens
Source: Rat Genome Database disease ontology annotations
Evidence codes: IAGP association of genotype and phenotype

Genes annotated directly (1):
- ECEL1 (endothelin converting enzyme like 1): IAGP from ClinVar; IAGP from OMIM; IAGP from ClinVar PMID:18414213; 5 more

Disease: distal arthrogryposis type 5D
A distal arthrogryposis characterized by severe camptodactyly of the hands, mild camptodactyly of the toes, extension contractures of the knee, and distinctive facial features that has material basis in homozygous or compound heterozygous mutation in the ECEL1 gene on chromosome 2q37.1.
Identifier: DOID:0111594
Synonyms: DA5D; distal arthrogryposis type 5 without ophthalmoparesis; distal arthrogryposis type 5 without ophthalmoplegia; ECEL1-related condition
Parent terms: is a distal arthrogryposis; is a autosomal recessive disease
